Set: Lymphatic Endothelial Cell Of Medulla Ceiling (id:372)
Species: Homo sapiens
Database: Enrichr library HuBMAP ASCT plus B augmented w RNAseq Coexpression
Set type: marker genes of a cell type
Resource: https://hubmapconsortium.github.io/ccf-asct-reporter/

Genes (103):
ABCA8, ABI3BP, ACKR4, ACTA2, ACVRL1, ADAM33, ADAMTS5, ADGRF5, ADGRL4, ADH1B, ANGPTL1, ANGPTL2, AQP1, ASPN, BGN, C1QTNF1, C1QTNF5, C1R, C1S, CCDC80, CCL14, CCL21, CD248, CDH11, CDH5,
CFH, CLEC14A, CLEC3B, COL14A1, COL15A1, COL16A1, COL1A2, COL3A1, COL6A3, COX7A1, CTSK, CXCL12, CYBRD1, DCN, DDR2, DPT, ECM2, ECSCR, EFEMP2, ELN, EMP1, EPAS1, FAM180A, FAP, FBLN5,
FBN1, FGF7, FIBIN, FILIP1L, FMOD, FNDC1, GALNT15, HSPB6, IGFBP7, IL1R1, IL33, ISLR, ITGA1, ITGBL1, LAMA2, LAMA4, LDB2, LMOD1, LTBP2, LUM, LYVE1, MEDAG, MEOX2, MFAP4, MMP2,
MRGPRF, MXRA5, MYLK, NNMT, NT5E, OLFML1, PAMR1, PDGFRA, PDGFRB, PLAC9, PLPP3, PLSCR4, PODN, POSTN, PRRX1, RHOJ, ROBO4, SGCD, SOD3, SRPX2, SSC5D, SVEP1, SYNPO2, TEK, THBS2,
TNS1, TNS2, VCAM1
